JAK2 PMBL GT GCB
Homo sapiens, SignatureDB (Staudt laboratory)

Genes (55):
- ADCY3
- AP1B1
- APOL1
- ARID5A
- BATF3
- BST2
- CACNA1D
- GPATCH11
- CCL17
- CD200
- CYSLTR1
- DCBLD1
- EPHB1
- ERP44
- FAM171B
- FCER2
- FLNA
- FSCN1
- GBP1
- GGT1
- HOMER2
- IFIT3
- KCNMA1
- KYNU
- LRRFIP1
- MFSD2A
- MOB3C
- NDST4
- OAS2
- PML
- POU5F1
- PTGIR
- QSOX1
- RAB31
- RHOF
- RXRA
- SAMSN1
- SDCCAG8
- SEMA4C
- SLC31A1
- SMAD1
- SNX29
- STAT1
- TEAD1
- TFPI2
- TLE4
- TLR7
- TNFRSF14
- TXN
- USP18
- VASH2
- XAF1
- ZBTB38
- ZBTB8A
- ZNF281
